Organism: Homo sapiens
Source: Harmonizome dataset Pathway Commons Protein-Protein Interactions
Set type: interacting protein
Association: protein-protein associations from low-throughput or high-throughput protein-protein interaction data
Measurement: association by data aggregation

Genes (2):
- TAF1 (TATA-box binding protein associated factor 1)
- UCN (urocortin)

Set: CRHBP
corticotropin releasing hormone binding protein. Corticotropin-releasing hormone is a potent stimulator of synthesis and secretion of preopiomelanocortin-derived peptides. Although CRH concentrations in the human peripheral circulation are normally low, they increase throughout pregnancy and fall rapidly after parturition. Maternal plasma CRH probably originates from the placenta. Human plasma contains a CRH-binding protein which inactivates CRH and which may prevent inappropriate pituitary-adrenal stimulation in pregnancy. [provided by RefSeq, Jul 2008] (NCBI Entrez Gene Database, 1393)
Link: http://www.ncbi.nlm.nih.gov/gene/1393
